atypical chronic myeloid leukemia, BCR-ABL1 negative
Caenorhabditis elegans, Alliance of Genome Resources disease annotations

A myelodysplastic myeloproliferative neoplasm characterized by the principal involvement of the neutrophil series with leukocytosis and multilineage dysplasia. The neoplastic cells do not have a Philadelphia chromosome or the BCR/ABL fusion gene.

Identifier: DOID:0060597
Synonyms: aCML; atypical chronic myeloid leukaemia; atypical chronic myeloid leukaemia BCR-ABL1 negative; atypical chronic myeloid leukemia; atypical CML; Ph1-negative myelogenous leukemia
Parent terms: is a myelodysplastic/myeloproliferative neoplasm; is a myeloid leukemia
Evidence codes: IEA electronic annotation

Associated genes (1):
- egl-15 (Myoblast growth factor receptor egl-15;receptor protein-tyrosine kinase): implicated via orthology, IEA based on FGFR1 (Hsa)
